Organism: Mus musculus
Source: miEAA, miRPathDB GO Molecular function mature

microRNAs (2):
mmu-miR-182-5p, mmu-miR-25-3p

microRNA set: ubiquitin protein ligase activity
